GO term: pyrimidine deoxyribonucleotide biosynthetic process
Species: Gallus gallus
Database: Gene Ontology annotations
Description: The chemical reactions and pathways resulting in the formation of a pyrimidine deoxyribonucleotide, a compound consisting of nucleoside (a pyrimidine base linked to a deoxyribose sugar) esterified with a phosphate group at either the 3' or 5'-hydroxyl group of the sugar.
Identifier: GO:0009221
Synonyms: pyrimidine deoxyribonucleotide anabolism; pyrimidine deoxyribonucleotide biosynthesis; pyrimidine deoxyribonucleotide formation; pyrimidine deoxyribonucleotide synthesis
Parent terms: is a pyrimidine nucleotide biosynthetic process; is a pyrimidine deoxyribonucleotide metabolic process; is a 2'-deoxyribonucleotide biosynthetic process
Child terms with annotated genes: dUMP biosynthetic process (1); dUDP biosynthetic process (1); dUTP biosynthetic process (1); dTMP biosynthetic process (6); dTDP biosynthetic process (3); dTTP biosynthetic process (2); pyrimidine deoxyribonucleotide salvage (1)
Aspect: biological process
Evidence codes: IEA electronic annotation

Genes annotated directly (1):
- DUT (deoxyuridine triphosphatase): involved in, IEA

Further genes annotated to more specific terms (10):
A0A8V0XCV0, CDADC1, CMPK2, DTYMK, NME3, RRM1, RRM2, SHMT1, TK1, TYMS
